Organism: Rattus norvegicus
Source: Reactome, Enrichment Map gene sets
Note: members projected from human orthologs

Genes (4):
Bmp1 Col7a1 Tll1 Tll2

Pathway: Anchoring fibril formation
Identifier: 10186173
